DNA-templated transcription termination
Schizosaccharomyces pombe, Gene Ontology annotations

The completion of transcription: the RNA polymerase pauses, the RNA-DNA hybrid dissociates, followed by the release of the RNA polymerase from its DNA template.

Identifier: GO:0006353
Synonyms: DNA-dependent transcription, termination; DNA-templated transcription, termination; termination of DNA-dependent transcription; termination of transcription, DNA-dependent
Parent terms: is a RNA biosynthetic process; part of DNA-templated transcription
Child terms with annotated genes: termination of RNA polymerase I transcription (15); termination of RNA polymerase II transcription (21); termination of RNA polymerase III transcription (19)
Aspect: biological process
Evidence codes: ISS sequence or structural similarity

Genes annotated directly (1):
- sen1 (helicase Sen1): involved in, ISS

Further genes annotated to more specific terms (44):
- pac1 (double-strand-specific ribonuclease Pac1)
- rpc11 (DNA-directed RNA polymerase III core subunit Rpc11)
- swd22 (Set1C-histone-H3K4 methyltransferase complex subunit Swd2)
- rpc1 (DNA-directed RNA polymerase III complex large subunit Rpc1)
- dbl8 (ATP-dependent RNA helicase Dbl8)
- rpc34 (DNA-directed RNA polymerase III complex subunit Rpc34)
- rpa43 (DNA-directed RNA polymerase I subunit Rpa43)
- pta1 (cleavage and polyadenylation specificity factor complex subunit Pta1)
- dis2 (type 1 serine/threonine-protein phosphatase catalytic subunit Dis2)
- ssu72 (RNA polymerase II CTD phosphatase Ssu72)
- ctf1 (cleavage and polyadenylation specificity factor complex subunit Ctf1)
- dcr1 (dicer)
- rpc2 (DNA-directed RNA polymerase III core subunit Rpc2)
- nuc1 (DNA-directed RNA polymerase I core subunit Nuc1)
- cft1 (mRNA processing protein Cft1)
- rpc31 (DNA-directed RNA polymerase III subunit Rpc31)
- rpa12 (DNA-directed RNA polymerase I core subunit Rpa12)
- cft2 (mRNA processing protein Cft2)
- rrp41 (exosome 3'-5' phosphorolytic exoribonuclease Rrp41)
- rpb1 (DNA-directed RNA polymerase II subunit Rpb1)
- seb1 (poly(A)site selection protein Seb1)
- reb1 (RNA polymerase I transcription termination factor/ RNA polymerase II transcription factor Reb1)
- rpb8 (DNA-directed RNA polymerase subunit Rpb8)
- ppn1 (cleavage and polyadenylation specificity factor complex-associated protein)
- pcf11 (cleavage and polyadenylation specificity factor)
- rpb10 (DNA-directed RNA polymerase subunit Rpb10)
- ker1 (DNA-directed RNA polymerase I complex subunit Ker1)
- rpc19 (DNA-directed RNA polymerase I and III subunit Rpc19)
- rpc25 (DNA-directed RNA polymerase III subunit Rpc25)
- rpc37 (DNA-directed RNA polymerase III complex subunit Rpc37)
- rpa2 (DNA-directed RNA polymerase I core subunit Rpa2)
- dis3 (3'-5' exoribonuclease subunit Dis3)
- rpc17 (DNA-directed RNA polymerase III subunit Rpc17)
- rpb6 (DNA-directed RNA polymerase subunit Rpb6)
- rpb5 (DNA-directed RNA polymerase subunit Rpb5)
- rpc40 (DNA-directed RNA polymerase I and III subunit Rpc40)
- eta2 (RNA polymerase I termination factor, Myb family Eta2)
- rpc10 (DNA-directed RNA polymerase subunit Rpc10)
- pla1 (mRNA cleavage and polyadenylation specificity factor poly(A) polymerase Pla1)
- rpc53 (DNA-directed RNA polymerase III complex subunit Rpc53)
- rpc82 (DNA-directed RNA polymerase III complex subunit Rpc82)
- pfs2 (mRNA cleavage and polyadenylation specificity factor complex, WD repeat protein Pfs2)
- ysh1 (cleavage and polyadenylation specificity factor complex endoribonuclease subunit Ysh1)
- yth1 (cleavage and polyadenylation specificity factor complex subunit Yth1)
